Organism: Homo sapiens
Source: miEAA, miRPathDB GO Biological process mature

microRNAs (2):
hsa-miR-125a-5p, hsa-miR-202-3p

microRNA set: positive regulation of urine volume
